microRNA set: negative regulation of citrulline biosynthetic process (GO:1903249)
Species: Homo sapiens
Database: miEAA, GO Annotations indirect mature

microRNAs (27):
hsa-miR-4290, hsa-miR-6891-3p, hsa-miR-6734-3p, hsa-miR-6083, hsa-miR-488-5p, hsa-miR-92b-3p, hsa-miR-335-5p, hsa-miR-18a-3p, hsa-miR-1277-5p, hsa-miR-92a-3p, hsa-miR-7106-3p, hsa-miR-642a-5p, hsa-miR-4747-3p, hsa-miR-938, hsa-miR-6752-3p, hsa-miR-6072, hsa-miR-1-3p, hsa-miR-452-3p, hsa-miR-5011-5p, hsa-miR-6806-5p, hsa-miR-190a-3p, hsa-miR-6886-3p, hsa-miR-21-5p, hsa-miR-32-5p, hsa-miR-7113-3p,
hsa-miR-218-5p, hsa-miR-423-5p
